LINC00261
Homo sapiens, Enrichr library lncHUB lncRNA Co-Expression

Set type: genes whose expression correlates most with the named gene across public RNA-seq samples
Resource: https://amp.pharm.mssm.edu/lnchub/

Genes (100):
CFHR2 APCS SLC27A5 ADH6 RDH16 APOH F13B ITIH1 AKR1D1 F12 A1BG KLKB1 MASP2 AGXT F9 C8A SMLR1 ASGR2 C4BPB RBP4 ALB FOXA3 SLCO1B1 TLCD4 AFM
SLC25A20 ARG1 CPB2 ACOT12 TFR2 SERPINA10 ABCG5 RNASE4 FMO5 MST1 PROZ GYS2 CYP2C9 ADH1A PROC PLGLB1 CFHR1 MBL2 PLG ABCC6 PON3 AGMO FOXA2 LEAP2 SLC38A3
FTCD ASGR1 ADH4 AMBP GLYCTK SLC10A1 HPX SERPINA4 CPN2 SLC38A4 C8B CYP8B1 SLC13A5 HSD17B6 SPINK4 TTPA C5 INHBC F2 GC SERPIND1 PIPOX GCKR CYP2C8 SLC2A2
PXMP2 ABCG8 UPB1 UGT2B15 ANG HAO1 LPA SERPINC1 F11 APOB OTC PON1 UGT2B10 ANGPTL3 A1CF APOA5 ITIH4 MAT1A AADAC PLGLB2 REP15 CYP4F2 F7 C6 SARDH
